# HIPK4 (homeodomain interacting protein kinase 4)

Organism: Homo sapiens
Source: KEA3, prePPI library
Content: binding partners predicted by PrePPI

Interacting proteins (395):
AAK1, ABCD3, ABL2, ABTB2, ACSL3, ACVR1C, ACVR2B, AFG3L2, AKAP8, AKT1, AKT2, AKT3, ALK, ALX3, AMHR2, ANKAR, ANKEF1, ANKIB1, ANKK1, ANKMY2, ANKRD2, ANKRD24, ANKRD31, ANKRD33, ANKRD33B,
ANKRD34A, ANKRD34B, ANKRD35, ANKRD37, ANKRD42, ANKRD50, ANKRD53, ANKRD55, ANKRD63, ANKRD65, ANKRD9, ANKS3, ANKS4B, APOA5, APPBP2, ARAF, ARX, ASB10, ASB11, ASB12, ASB14, ASB15, ASB16, ASB18, ASB4,
ASB9, ASPG, ASZ1, ATM, ATP1A1, AURKA, AURKC, BARHL1, BARHL2, BCORL1, BMPR2, BMX, BRAF, BRCA1, BRSK1, BRSK2, BSN, BTRC, CAMK1D, CAMK2A, CAMK2B, CAMK2D, CAMKK1, CAMKV, CAMTA2,
CASKIN1, CCND1, CCND3, CCNJL, CCNP, CDC42BPG, CDK1, CDK15, CDK2, CDK3, CDK4, CDK5R1, CDK5R2, CDKL2, CDKL4, CDKN2A, CHUK, CIT, CLIP3, CNTD1, CREB1, CREBBP, CSNK1A1L, CSNK1D, CSNK1E,
CSNK1G1, CSNK1G2, CSNK2A1, CTSB, DAPK1, DAPK2, DAPK3, DAXX, DCLK1, DCLK2, DCLK3, DGKZ, DIPK1B, DMPK, DMRT1, DYRK1A, DYRK1B, DYRK2, DYRK3, DYRK4, EEF2, EGFR, EHMT2, EMX1, EP300,
EPHA1, EPHA10, EPHA4, EPHA5, EPHA6, EPHA8, EPHB2, ERBB3, ERBB4, ERN2, ESPN, ESPNL, ESR1, FGFR2, FSD2, FYN, GBX2, GIT1, GNAS, GNAT1, GNAZ, GRB2, GRK1, GRK2, GRK4,
GRK5, GRK7, GSG1L, GSK3A, GSK3B, GUCY2D, GUCY2F, HIPK1, HIPK3, HIPK4, HOXB1, HSP90AA1, HSP90AB1, IGF1R, IKBKE, ILK, INSRR, INVS, IRAK1, IRAK4, IRS4, IRX4, JAK1, JAK2, JAK3,
KALRN, KANK4, KCNH3, KIDINS220, KSR1, KSR2, LATS1, LATS2, LBR, LCK, LHX5, LIMK1, LMTK3, LPCAT1, LRRK1, LRRK2, MAK, MAP2K2, MAP2K3, MAP2K6, MAP2K7, MAP3K10, MAP3K11, MAP3K14, MAP3K15,
MAP3K19, MAP3K2, MAP3K21, MAP3K3, MAP3K4, MAP3K5, MAP3K6, MAP4K1, MAPK1, MAPK11, MAPK12, MAPK14, MAPK15, MAPK3, MAPK4, MAPK8, MAPKAPK2, MAPKAPK5, MARK2, MARK4, MAST1, MAST3, MAST4, MATK, MCM7,
MDM2, MIB2, MINK1, MKNK1, MKNK2, MOK, MOS, MUSK, MYLK2, MYLK3, MYLK4, MYO3B, NCOR2, NEK10, NEK3, NEK4, NEK5, NEK6, NEK8, NEK9, NFKB2, NFKBID, NIM1K, NKD2, NKX6-2,
NKX6-3, NLK, NOTCH1, NOTCH3, NOTCH4, NPR1, NRBP2, NTRK1, NUP188, NYAP1, OBSCN, PAK1, PAK2, PAK3, PAK4, PAK5, PAK6, PDGFRB, PDPK1, PDPK2P, PDX1, PFKP, PHKG1, PHKG2, PIM1,
PIM3, PITX3, PKDCC, PKN1, PKN3, PLK1, PLK3, PLK5, PLS3, PML, PNCK, POTED, PPP1R12B, PPP1R12C, PPP1R16A, PPP1R27, PRKAA1, PRKAA2, PRKACA, PRKACB, PRKACG, PRKAR1B, PRKAR2A, PRKCA, PRKCB,
PRKCD, PRKCE, PRKCG, PRKCI, PRKCQ, PRKCZ, PRKD1, PRKD3, PRKG1, PRKX, PRKY, PROP1, PSKH1, PSKH2, PTK6, PXK, RAF1, RAPGEF3, RAX, RAX2, RBBP4, RCN1, RET, RIOK3, RIPK1,
RIPK2, ROCK1, RPS6KA2, RPS6KA3, RPS6KA4, RPS6KA6, RPS6KB1, RPS6KB2, RPS6KC1, RPS6KL1, SBK2, SCYL1, SCYL3, SFN, SFXN2, SGK2, SHANK1, SIK1, SMAD3, SPEG, SQSTM1, SRC, SRCIN1, SRMS, SRPK2,
SRPK3, STAT1, STK11, STK25, STK3, STK32A, STK32C, STK4, STKLD1, SUGP2, SUMO1, SUMO2, TANC1, TAOK1, TAOK2, TEC, TECR, TEX14, TGFBR2, TLK2, TNK2, TNNI3K, TP53, TP73, TRABD,
TRIB1, TRIB3, TRPC5, TRPV5, TSSK1B, TSSK2, TSSK3, TSSK4, TSSK6, TTBK1, UBL4A, ULK2, USH1G, WDR6, WNK2, YME1L1, YTHDF2, YWHAE, ZNF146, ZNF281
